Facial Asymmetry
Homo sapiens, Rat Genome Database disease ontology annotations

Congenital or acquired asymmetry of the face.

Identifier: DOID:9008797
Synonyms: Facial Asymmetries
Parent terms: is a Anatomical Pathological Conditions
Child terms with annotated genes: Hereditary Congenital Facial Paresis (1); Oculodentodigital Dysplasia, Autosomal Recessive (2); Facial Hemihypertrophy (2); Hemifacial Myohyperplasia (1)
Evidence codes: EXP inferred from experiment; IAGP association of genotype and phenotype

Genes annotated directly (57):
- ACTB (actin beta): IAGP from ClinVar PMID:25741868
- ANKRD11 (ankyrin repeat domain 11): IAGP from ClinVar; IAGP from ClinVar PMID:21782149
- ARID1B (AT-rich interaction domain 1B): IAGP from ClinVar PMID:17576681
- CHD7 (chromodomain helicase DNA binding protein 7): IAGP from ClinVar; IAGP from ClinVar PMID:16400610
- COL1A2 (collagen type I alpha 2 chain): IAGP from ClinVar PMID:28492532
- DMD (dystrophin): IAGP from ClinVar PMID:10909857
- DYRK1A (dual specificity tyrosine phosphorylation regulated kinase 1A): IAGP from ClinVar PMID:25741868
- ECEL1 (endothelin converting enzyme like 1): IAGP from ClinVar PMID:23261301
- FBN1 (fibrillin 1): IAGP from ClinVar PMID:16571647; IAGP from ClinVar PMID:17576681; IAGP from ClinVar PMID:25741868
- FBN2 (fibrillin 2): IAGP from ClinVar PMID:30311386
- FGFR1 (fibroblast growth factor receptor 1): IAGP from ClinVar PMID:16757108
- FGFR2 (fibroblast growth factor receptor 2): IAGP from ClinVar PMID:10067911; IAGP from ClinVar PMID:11781872; IAGP from ClinVar PMID:12884424
- FGFR3 (fibroblast growth factor receptor 3): IAGP from ClinVar PMID:10053006
- GATAD2B (GATA zinc finger domain containing 2B): IAGP from ClinVar PMID:25741868
- GJB2 (gap junction protein beta 2): IAGP from ClinVar PMID:10376574
- GLDC (glycine decarboxylase): IAGP from ClinVar PMID:25741868
- GLI2 (GLI family zinc finger 2): IAGP from ClinVar PMID:25741868
- HDAC8 (histone deacetylase 8): IAGP from ClinVar PMID:21320778
- HGSNAT (heparan-alpha-glucosaminide N-acetyltransferase): IAGP from ClinVar PMID:25741868
- KAT6A (lysine acetyltransferase 6A): IAGP from ClinVar PMID:17374998
- KCNV2 (potassium voltage-gated channel modifier subfamily V member 2): IAGP from ClinVar PMID:17896311
- KDM3B (lysine demethylase 3B): IAGP from ClinVar PMID:25741868
- KIF1A (kinesin family member 1A): IAGP from ClinVar PMID:25265257
- LINS1 (lines homolog 1): IAGP from ClinVar PMID:28492532
- MIPEP (mitochondrial intermediate peptidase): IAGP from ClinVar PMID:25741868
- MN1 (MN1 proto-oncogene, transcriptional regulator): IAGP from ClinVar PMID:31834374
- MYCN (MYCN proto-oncogene, bHLH transcription factor): IAGP from ClinVar PMID:25741868
- MYO18B (myosin XVIIIB): IAGP from ClinVar PMID:25741868
- NEXMIF (neurite extension and migration factor): IAGP from ClinVar PMID:25741868
- NHS (NHS actin remodeling regulator): IAGP from ClinVar PMID:14564667
- NPC1 (NPC intracellular cholesterol transporter 1): IAGP from ClinVar PMID:28492532
- PCGF2 (polycomb group ring finger 2): IAGP from ClinVar PMID:25533962
- PEX6 (peroxisomal biogenesis factor 6): IAGP from ClinVar PMID:15542397
- PIK3CA (phosphatidylinositol-4,5-bisphosphate 3-kinase catalytic subunit alpha): IAGP from ClinVar PMID:15016963; IAGP from ClinVar PMID:15647370; IAGP from ClinVar PMID:25741868
- PLCB4 (phospholipase C beta 4): IAGP from ClinVar PMID:25741868
- PMP22 (peripheral myelin protein 22): IAGP from ClinVar PMID:10399754
- PUF60 (poly(U) binding splicing factor 60): IAGP from ClinVar PMID:25741868
- RHOA (ras homolog family member A): IAGP from ClinVar PMID:25741868
- RLIM (ring finger protein, LIM domain interacting): IAGP from ClinVar PMID:25741868
- RNU6ATAC (RNA, U6atac small nuclear): IAGP from ClinVar PMID:25741868
- SCN2A (sodium voltage-gated channel alpha subunit 2): IAGP from ClinVar PMID:25741868
- SET (SET nuclear proto-oncogene): IAGP from ClinVar PMID:25741868
- SGSH (N-sulfoglucosamine sulfohydrolase): IAGP from ClinVar PMID:25741868
- SLC25A4 (solute carrier family 25 member 4): IAGP from ClinVar PMID:25741868
- SMARCA4 (SWI/SNF related BAF chromatin remodeling complex subunit ATPase 4): IAGP from ClinVar PMID:25741868
- SNAPC4 (small nuclear RNA activating complex polypeptide 4): IAGP from ClinVar PMID:36965478
- SP3 (Sp3 transcription factor): IAGP from ClinVar PMID:25741868
- SPG7 (SPG7 matrix AAA peptidase subunit, paraplegin): IAGP from ClinVar PMID:16534102
- SYT1 (synaptotagmin 1): IAGP from ClinVar PMID:15456828
- TBCK (TBC1 domain containing kinase): IAGP from ClinVar PMID:25741868
- TET3 (tet methylcytosine dioxygenase 3): IAGP from ClinVar PMID:25741868
- TRPV4 (transient receptor potential cation channel subfamily V member 4): IAGP from ClinVar PMID:15152081
- UBE3B (ubiquitin protein ligase E3B): IAGP from ClinVar PMID:23687348
- VARS2 (valyl-tRNA synthetase 2, mitochondrial): IAGP from ClinVar PMID:25741868
- WBP11 (WW domain binding protein 11): IAGP from ClinVar PMID:25741868
- XYLT2 (xylosyltransferase 2): IAGP from ClinVar PMID:26027496
- ZIC3 (Zic family zinc finger 3): EXP from CTD PMID:17127413

Genes annotated directly: IAGP from ClinVar (9):
- GDI1 (GDP dissociation inhibitor 1)
- DSCAM (DS cell adhesion molecule)
- CSNK2B (casein kinase 2 beta)
- FAT4 (FAT atypical cadherin 4)
- PAPSS1 (3'-phosphoadenosine 5'-phosphosulfate synthase 1)
- BRWD3 (bromodomain and WD repeat domain containing 3)
- FRMPD4 (FERM and PDZ domain containing 4)
- EHMT1 (euchromatic histone lysine methyltransferase 1)
- AHDC1 (AT-hook DNA binding motif containing 1)

Further genes annotated to more specific terms (4):
AKT2, HOXB1, COL11A2, GJA1
